Transcription factor: NHLH2 (nescient helix-loop-helix 2)
Species: Homo sapiens
Database: ChEA3 tissue library, colon
Content: genes co-expressed with the factor in samples of this tissue

Co-expressed genes (300):
SLC6A5, DCC, RFX4, ARK2C, DCX, CRYGD, FABP7, RND2, RGMA, TMEM196, GDAP1L1, TTYH1, KLHL1, LRRC55, SOX11, TLCD3B, GDF3, MEGF10, ERBB4, ASIC4, GPC2, PHF21B, SLC17A6, CACNG7, ASTN1,
SOX3, FAM181A, SCRT2, SCRT1, IGLON5, SLC32A1, RP11-216N14.5, PAX7, PAX3, STMN4, TRAPPC13P1, GAD2, CELF3, SEMA5B, PTPRZ1, LRRC4B, P2RX3, FGFBP3, HES5, NKAIN1, PLPPR3, DPYSL5, TUBA1A, CNTN2, WNT7A,
ELAVL3, MAP2, UNCX, MSI1, FNDC5, TUBB2B, ZIC4, SDK2, GPR173, ZIC3, NSG2, NHLH1, ST8SIA2, BTBD17, GSX2, IRX1, VANGL2, PAK3, DPYSL4, RHBDL3, LBX1, KIF5A, NKAIN4, ROBO3, TMSB15A,
GRM2, NPAS3, ADGRA1, SLITRK1, SPSB4, GPR50, CRMP1, IGFBPL1, NCAN, MAGEL2, MAP6, IGDCC3, PDZD4, PTF1A, NEUROD4, CAMKV, TAGLN3, ROBO2, GRIA1, GNG3, CCDC160, ATCAY, APLP1, CRB2, ACTL6B,
WNT7B, CELSR2, RCOR2, CNTFR, SYT11, CRYGC, CRYGEP, BSN, SLC1A2, SRGAP3, TMEM151B, B3GAT1, TKTL1, FRMPD3, CRYGFP, ZIC1, GPM6B, SEPTIN3, KIF5C, CRABP1, STMN2, CCDC184, FEZ1, PAX6, VSTM2B,
SYT4, CHRNA4, PCDHGB6, NUDT10, NEUROG2, GAP43, LAMP5, FAM181B, SCUBE2, MAGED4B, SEZ6L, CCDC140, SLIT1, DRAXIN, PAK5, NEUROG1, ADD2, KCNC1, INA, GAREM2, SLC7A3, MAPK8IP2, PNMA8A, NCAM1, KIF1A,
APC2, LRRN1, FUT9, CUX2, HOXC10, GREB1, ERC2, DLL3, SYT2, PCBP4, PCDH8, AMER2, TRIM49C, CTNND2, C6orf118, JAKMIP2, POU3F3, ATP1A3, ADCY8, PLP1, MGAT5B, PTCHD3, STOX2, SOX1, OR7E101P,
TRIM48, CENPVL1, RP11-141O19.1, TATDN2P3, CXXC4, RAB3C, AC104131.1, CALM1P2, BEX1, POU3F2, SMOC1, RP3-403A15.5, FBLL1, GALNT16, ABAT, NACAD, MEX3A, GUCA1A, SBK1, MTND2P6, MDGA2, PIANP, ELAVL4, PDYN, TRIM49B,
OR4N2, GRIA2, RP11-114M5.3, POU4F1, HOXB1, SCN3B, DSCAM, OR10AA1P, CDH20, PTCHD4, TMEM225, PCDH15, FIMP1, RP11-231E6.3, OR4A11P, JPH4, MYT1, RP11-707M1.1, TMPRSS11A, EPHB1, RP11-179A10.2, FOXB1, GOLGA6C, RP11-91J3.1, RP11-536C10.26,
TFAP2B, BRINP1, RNF175, MLLT11, ARHGAP33, SALL2, PNPT1P2, RPS5P2, SRRM4, AC004159.1, AFF2, WNK3, CERS1, RGS8, PRMT8, EFNB3, MYEF2, AMPH, ST18, NES, ZNF423, CHRNB4, CEACAMP10, CDH4, ANKRD20A8P,
MAGED4, PNMA2, PPP1R17, ACTR3BP2, MTCYBP20, CISD1P1, OR4A49P, PCSK2, RP11-24M17.5, SALL1, KLF17, RP11-511P7.4, SLC7A13, OR8S1, UNC45B, SOX2, LHX5, RP1-69B13.2, TMEM185AP1, RAB6B, CTD-2179L22.1, CDH7, OR10T1P, RP11-597G23.1, FGF12,
NREP, AC108925.1, RP4-675G8.3, RD3L, OR52L2P, ARNT2, RP11-240E2.2, CNBD1, CTD-2350C19.5, HSPE1P16, RP11-805L22.2, RPL29P32, DUXAP1, BRSK1, CRB1, CTNNA2, FAM131B, C2CD3, CARD18, RP11-583F2.1, DEFB127, SEC63P2, LIN28B, ANOS1, RP11-651J20.1
